Set: negative regulation of osteoblast proliferation
Species: Homo sapiens
Database: Harmonizome dataset GO Biological Process Annotations 2023
Description: Any process that stops, prevents or reduces the rate or extent of osteoblast proliferation. (Gene Ontology, GO_0033689)
Link: http://amigo.geneontology.org/amigo/term/GO_0033689
Set type: biological process
Association: gene-biological process associations from curated gene annotations
Measurement: association by literature curation

Genes (8):
- ATRAID (all-trans retinoic acid induced differentiation factor)
- EIF2AK2 (eukaryotic translation initiation factor 2 alpha kinase 2)
- GREM1 (gremlin 1, DAN family BMP antagonist)
- MN1 (MN1 proto-oncogene, transcriptional regulator)
- NELL1 (neural EGFL like 1)
- PLXNB1 (plexin B1)
- SFRP1 (secreted frizzled related protein 1)
- TNN (tenascin N)
